# regulation of pyruvate decarboxylation to acetyl-CoA

Organism: Saccharomyces cerevisiae S288C
Source: Gene Ontology annotations
Aspect: biological process
Evidence codes: IBA biological aspect of ancestor

Any process that modulates the frequency, rate or extent of the chemical reactions and pathways resulting in the formation of acetyl-CoA from pyruvate. In most organisms, this pathway links glycolysis to the TCA cycle, by a series of three reactions carried out by a multisubunit complex called the 'pyruvate dehydrogenase complex', even though pyruvate dehydrogenase activity describes only one of those reactions.

Genes annotated directly (2):
- PKP1 (protein kinase PKP1): involved in, IBA
- PKP2 (protein kinase PKP2): involved in, IBA

Identifier: GO:0010510
Synonyms: regulation of acetyl-CoA biosynthetic process from pyruvate
Parent terms: is a regulation of acyl-CoA biosynthetic process
Regulates: regulates pyruvate decarboxylation to acetyl-CoA
